Potato leafroll virus (STRAIN ROWHANI): curated Gene Ontology annotations
Source: UniProt-GOA
Evidence codes: ISS sequence or structural similarity

host cell Golgi apparatus (cellular component, GO:0044177)
- ORF4 (Movement protein P17): located in, ISS

host cell mitochondrial outer membrane (cellular component, GO:0044193)
- ORF4: located in, ISS
